Gene set: OPCML-IT1
Species: Homo sapiens
Database: Enrichr library lncHUB lncRNA Co-Expression
Set type: genes whose expression correlates most with the named gene across public RNA-seq samples
Resource: https://amp.pharm.mssm.edu/lnchub/

Genes (100):
PCDHGB1, ADGRL1, PCDHGC5, DSCAML1, NCAM1, MIR9-1HG, FXYD6, PNLDC1, DSCAM, ATAT1, PCDHGA12, CACNG7, MAP2, PCDHGA1, PCDHGA6, CA10, PCDHGA8, SHISA7, TUBA1A, GPR173, PCDHGB5, GRID2, PCDHGC4, PCDH15, LRRTM3,
TNR, LHFPL3, PCDHGA3, DPF1, PCDHGA4, ZNF488, CRB1, NLGN3, NRXN2, SOX8, PCDHGA11, RND2, EXO5, PCDHGB2, GRIK2, FYN, PCDHGA2, SLC35F1, SMOC1, DPYSL4, TMEM132B, PCDHGC3, CADM2, PCDHGA9, DNER,
NLGN2, GRIK3, EPHB1, PACC1, GPR17, TCF12, PCDHGA7, NEU4, PCDHGA5, ZFP69, LHFPL4, ADGRL3, RAB33A, PCDHGB7, ATCAY, MAGED4B, OLIG1, C2orf78, CMTM5, PTPRZ1, MAGED4, BCAN, SIRT2, APBA2, PCDHGB6,
PCDHGB4, TMEM108, CRMP1, TUBB2B, GPM6A, SLAIN1, ZNF101, PCDHGA10, SYT11, GRIA4, MEGF11, EPN2, NOVA1, FSD1, ZFP69B, OLIG2, GRIA3, PCDHGB3, A3GALT2, OPCML, PLPPR1, GRIK4, SCRG1, SCD5, LSAMP
